GO term: phosphatidylinositol-3,4,5-trisphosphate 5-phosphatase activity
Species: Mus musculus
Database: Gene Ontology annotations
Description: 1,2-diacyl-sn-glycero-3-phospho-(1D-myo-inositol-3,4,5-trisphosphate) + H2O = 1,2-diacyl-sn-glycero-3-phospho-(1D-myo-inositol-3,4-bisphosphate) + phosphate.
Identifier: GO:0034485
Parent terms: is a phosphatidylinositol trisphosphate phosphatase activity; is a phosphatidylinositol phosphate 5-phosphatase activity
Aspect: molecular function
Evidence codes: EXP inferred from experiment; IBA biological aspect of ancestor; IDA direct assay; IEA electronic annotation; ISO sequence orthology; ISS sequence or structural similarity

Genes annotated directly (10):
- Inpp5k (inositol polyphosphate 5-phosphatase K): enables, IDA PMID:21938401; IEA; ISS; IBA; 1 more
- Inppl1 (inositol polyphosphate phosphatase-like 1): enables, EXP PMID:10958682; IEA; ISO
- Fig4 (FIG4 phosphoinositide 5-phosphatase): enables, IEA; ISS; ISO
- Inpp5d (inositol polyphosphate-5-phosphatase D): enables, EXP PMID:8643691; EXP PMID:8654924; EXP PMID:9341117; IEA; 1 more
- Inpp5e (inositol polyphosphate-5-phosphatase E): enables, EXP PMID:10806194; IEA; ISO
- Ptprq (protein tyrosine phosphatase receptor type Q): enables, IEA
- Inpp5j (inositol polyphosphate 5-phosphatase J): enables, IDA PMID:16280363; IBA
- Synj2 (synaptojanin 2): enables, ISS; IEA; ISO
- Synj1 (synaptojanin 1): enables, IEA; ISO
- Ocrl (OCRL, inositol polyphosphate-5-phosphatase): enables, IEA; ISS; ISO
